Organism: Homo sapiens
Source: Harmonizome dataset GO Molecular Function Annotations 2015
Set type: molecular function

Genes (8):
G6PD GCK HK2 PYGL GYS1 GYG1 SLC2A8 UGP2

Set: glucose binding
Interacting selectively and non-covalently with the D- or L-enantiomer of glucose. (Gene Ontology, GO_0005536)
Link: http://amigo.geneontology.org/amigo/term/GO:0005536
